Gene set: Van der Woude syndrome
Species: Homo sapiens
Database: Enrichr library Rare Diseases AutoRIF Gene Lists
Set type: genes associated with a disease
Resource: https://amp.pharm.mssm.edu/geneshot/

Genes (74):
CAPN3, SRGAP2, IRF6, ABO, FOXE1, ABCC9, G0S2, LOX, RHO, SHH, RARA, TGFB3, PTER, INS, TCF3, ESR1, LAMB2, CLPS, NME1, F13A1, KRT14, SPRY4, IRF1, CD44, TARS1,
TFAP2A, CR1, RAC1, RIPK4, TG, STS, TP63, BMP4, NME2, FGF10, SPRY2, CDH2, JAG2, CNTN2, TFAP2C, EPHA3, MYF5, KLF4, IKBKB, HESX1, REN, RHOA, BMP2, LAMB3, CENPE,
SMCP, TBL1XR1, GDF9, CHUK, SFN, LEF1, TGFB2, KY, CPO, GRHL2, RIOX2, BAD, GRHL3, CENPF, KLF17, LHX4, PCNA, OFD1, POR, NIN, IRF5, VIM, VIP, FGFR2
